GOBP_RESPONSE_TO_PH
Mus musculus, MSigDB 2026.2.Mm, GO biological process

response to pH

Exact source: GO:0009268

Members (58):
- Gpr151 (G protein-coupled receptor 151)
- Gpr65 (G-protein coupled receptor 65)
- Tg (thyroglobulin)
- Trpv1 (transient receptor potential cation channel, subfamily V, member 1)
- Serpinf1 (serine (or cysteine) peptidase inhibitor, clade F, member 1)
- Kcne1 (potassium voltage-gated channel, Isk-related subfamily, member 1)
- Scnn1g (sodium channel, nonvoltage-gated 1 gamma)
- Gba1 (glucosylceramidase beta 1)
- Gpr4 (G protein-coupled receptor 4)
- Slc9a1 (solute carrier family 9 (sodium/hydrogen exchanger), member 1)
- Hvcn1 (hydrogen voltage-gated channel 1)
- Sst (somatostatin)
- Kcnk9 (potassium channel, subfamily K, member 9)
- Mafg (Maf bZIP transcription factor G)
- Asic1 (acid-sensing ion channel 1)
- Asic2 (acid-sensing ion channel 2)
- Rab11b (RAB11B, member RAS oncogene family)
- Car2
- Abcc8 (ATP-binding cassette, sub-family C member 8)
- Pam (peptidylglycine alpha-amidating monooxygenase)
- Gna11 (guanine nucleotide binding protein, alpha 11)
- Gpld1 (glycosylphosphatidylinositol specific phospholipase D1)
- Hyal1 (hyaluronoglucosaminidase 1)
- Clcn7 (chloride channel, voltage-sensitive 7)
- Arsa (arylsulfatase A)
- Gpr31b (G protein-coupled receptor 31, D17Leh66b region)
- Acer1 (alkaline ceramidase 1)
- Pkd2l1 (polycystic kidney disease 2-like 1)
- Gja3 (gap junction protein, alpha 3)
- Icmt (isoprenylcysteine carboxyl methyltransferase)
- Chp1 (calcineurin-like EF hand protein 1)
- Sts (steroid sulfatase)
- Pkd1l3 (polycystic kidney disease 1 like 3)
- Mcoln1 (mucolipin 1)
- Kcnk4 (potassium channel, subfamily K, member 4)
- Asic3 (acid-sensing ion channel 3)
- Kcnk1 (potassium channel, subfamily K, member 1)
- Kcnk3 (potassium channel, subfamily K, member 3)
- Ttpa (tocopherol (alpha) transfer protein)
- Gnas (GNAS complex locus)
- Scnn1a (sodium channel, nonvoltage-gated 1 alpha)
- Kcnma1 (potassium large conductance calcium-activated channel, subfamily M, alpha member 1)
- Gja1 (gap junction protein, alpha 1)
- Allc (allantoicase)
- Gnaq (guanine nucleotide binding protein, alpha q polypeptide)
- Kcnk18 (potassium channel, subfamily K, member 18)
- Pcmt1 (protein-L-isoaspartate (D-aspartate) O-methyltransferase 1)
- Rab11fip5 (RAB11 family interacting protein 5 (class I))
- Scnn1b (sodium channel, nonvoltage-gated 1 beta)
- P2rx5 (purinergic receptor P2X, ligand-gated ion channel, 5)
- Insrr (insulin receptor-related receptor)
- Ctss (cathepsin S)
- Gip (gastric inhibitory polypeptide)
- Gpr68 (G protein-coupled receptor 68)
- Gh (growth hormone)
- Adgrf2 (adhesion G protein-coupled receptor F2)
- Lgmn (legumain)
- Arsb (arylsulfatase B)
